Organism: Homo sapiens
Source: Comparative Toxicogenomics Database

Marker or mechanism genes (5):
- STAT3 (signal transducer and activator of transcription 3): PMID 19796711
- PTPN2 (protein tyrosine phosphatase non-receptor type 2): PMID 20473312
- LMO2 (LIM domain only 2): PMID 2034676
- NOTCH1 (notch receptor 1): PMID 25585350
- LMO1 (LIM domain only 1): PMID 2034676, 3259177

Disease: Leukemia, T-Cell
Identifier: MESH:D015458
